GO0004857 enzyme inhibitor activity
Rattus norvegicus, miEAA, miRWalk GO mature

microRNAs (2):
- rno-miR-34a-5p
- rno-miR-322-5p
